Organism: Homo sapiens
Source: miEAA, miRWalk GO mature

microRNAs (9):
hsa-miR-9-5p hsa-miR-155-5p hsa-miR-124-3p hsa-let-7b-5p hsa-miR-1226-3p hsa-miR-145-5p hsa-miR-34a-5p hsa-miR-98-5p hsa-miR-342-5p

microRNA set: GO0004033 aldo keto reductase nadp activity
